Organism: Homo sapiens
Source: Enrichr library Tissue Protein Expression from ProteomicsDB
Set type: proteins with high abundance in a cell line or tissue by mass spectrometry
Resource: https://www.proteomicsdb.org/

Genes (301):
PET117, FAM221A, SYT15, CPLX1, KLHL18, FOXS1, KLHL26, VDR, ZNF583, ASNSD1, ZFX, SCAND1, NPM2, TMEM268, BBS10, G0S2, ATG14, OR5H2, CXCR5, BTBD1, SLC36A1, MTRFR, RNF6, TREML2, MARCHF6,
BCL2A1, CHST15, MAGEL2, PDE1A, TUBE1, KLHDC10, PLAG1, GRK4, ITIH6, KAT2A, STIMATE, SPOP, OR52E4, ZSWIM7, KLHL5, MDM2, RBM18, FKTN, PGBD4, EN2, SERAC1, GAS2L3, GABRG3, TGIF1, TMEM62,
EDEM1, NAIF1, PLD6, DUSP6, APBA3, GABARAPL3, ZNF526, ZMAT3, MNX1, GPR19, PHETA2, C20orf202, TRIM37, B4GALT6, ZNF8, YPEL1, CIDEA, PCDHGA5, LAPTM4A, RFNG, SOX17, SLC71A1, TNFSF11, ZNF655, XPA,
RGPD3, ZMAT5, FIZ1, LMTK3, EMCN, POLR3K, ASB1, RARA, DLX1, MSANTD4, LETM2, ADAM2, ANKRD36B, ETV4, SOCS2, RPUSD4, SEC11B, LRIT3, CYP2F1, ZMAT1, SLC36A4, ZNF519, TSPYL2, WDR53, PPP2R3C,
PKNOX1, C4orf46, FASTK, ABHD14A, INHBC, DACH2, GEM, DNAJB8, N4BP2L2, RORB, NTN1, MMD, PLEKHM1, ANKFN1, MBNL3, CBX7, MTCP1, CACNA1E, DET1, MRPL52, WNT9B, EPHX4, GDF10, TRIB3, CDNF,
CENPO, ST6GALNAC4, B3GALNT2, ARMC3, SGMS2, PHLDB3, SLC11A2, SH3BP2, DGCR6L, E2F5, CACNA1D, SIM2, REST, TNFRSF25, SHOC1, NAT9, TAF11, TFDP2, MIER3, GGNBP2, RD3, FBXL14, PPP1R16A, ZNF695, IMMP1L,
RCBTB1, RASL11B, NEMP2, ZBTB43, ICA1L, AZIN1, IRGC, ID2, TXK, ZBTB2, PARP8, RIC3, TBX1, BBS12, ZNF664, ARHGAP33, FLYWCH1, ZNF672, DALRD3, TBC1D29P, TENT4A, ATOSA, DAZAP2, CDYL2, ZNF260,
SHANK1, USP27X, TADA2A, FOSB, TMEM200A, KLHDC1, ARL13B, FER1L6-AS2, EGR4, BHLHA15, SWT1, ZNF484, OLFML2B, LIPT1, USPL1, EGFL7, SLC39A13, BLZF1, TMEM51, ATP13A5, FAM185A, TULP3, KCTD18, ANAPC13, CTC1,
GPR18, CLDN12, PEX11A, HBP1, SNAPC3, CABP5, ZXDB, FBXL6, SESN2, PCDH8, PLAGL2, MCUB, ZNF667, LINC00208, TAF1, ZNF124, DONSON, LRRC8B, ZSCAN1, ABCC10, POTEJ, VGLL3, CLCA3P, UFSP1, BOC,
GALNTL6, TEAD4, LY96, IFT38, AMIGO1, HMGN2P46, WSB2, ZNF121, SYT3, WDR88, CCRL2, SLC35E3, EVC2, ZNF432, HHATL, ACR, ZNF582, ADAT3, PPP1R2P1, KDM4D, DEF8, IL7R, CGRRF1, REEP2, OLIG2,
ZBTB34, PRDM14, ZNF468, LMO1, ASPHD1, MPPE1, CPO, SP140L, ANKS6, SLC37A1, IRAK2, NPRL2, B3GALNT1, MIER2, DUSP5, FCMR, RNF41, CCDC150, SPAM1, RNF146, LYPD4, ZNF146, ZNF597, SNX16, MCOLN1,
MLXIP, SLC14A2, PACRGL, ZCCHC18, RWDD2A, WNT8A, CRY2, MANEA, TIE1, METTL22, TM2D2, SETD6, UBE2W, PNPLA5, DUS4L, ABRA, VWA3B, TOP1MT, GADD45A, PPP3R2, SLC17A9, GRIP2, TRPC4AP, BFAR, SMAGP,
MSX1

Set: RKO cell
